GO term: peptide receptor activity
Species: Drosophila melanogaster
Database: Gene Ontology annotations
Description: Combining with an extracellular or intracellular peptide to initiate a change in cell activity.
Identifier: GO:0001653
Parent terms: is a signaling receptor activity
Child terms with annotated genes: G protein-coupled peptide receptor activity (59); natriuretic peptide receptor activity (1)
Aspect: molecular function
Evidence codes: IBA biological aspect of ancestor; IDA direct assay; IPI physical interaction

Genes annotated directly (4):
- RYa-R (RYamide receptor): enables, IPI with RYa PMID:21704020
- FMRFaR (FMRFamide Receptor): enables, IDA PMID:12438685
- Gyc76C (Guanylyl cyclase at 76C): enables, IPI with Nplp1 PMID:21893139; IBA
- PK2-R2 (Pyrokinin 2 receptor 2): enables, IDA PMID:12177421

Genes annotated directly: enables, IBA (6):
CG10738, CG31183, CG3216, CG33958, CG34357, Gyc32E

Further genes annotated to more specific terms (57):
- CG33639 (uncharacterized protein)
- mthl10 (methuselah-like 10)
- AkhR (Adipokinetic hormone receptor)
- CCAP-R (Crustacean cardioactive peptide receptor)
- AstC-R2 (Allatostatin C receptor 2)
- PK1-R (Pyrokinin 1 receptor)
- CG32547 (uncharacterized protein)
- CG13575 (uncharacterized protein)
- NPFR (Neuropeptide F receptor)
- CCHa2-R (CCHamide-2 receptor)
- SIFaR (SIFamide receptor)
- CNMaR (CNMamide Receptor)
- CG30340 (uncharacterized protein)
- TrissinR (Trissin receptor)
- MsR2 (Myosuppressin receptor 2)
- CCHa1-R (CCHamide-1 receptor)
- MsR1 (Myosuppressin receptor 1)
- TkR86C (Tachykinin-like receptor at 86C)
- CapaR (Capability receptor)
- CCKLR-17D3 (Cholecystokinin-like receptor at 17D3)
- Lgr3 (Leucine-rich repeat-containing G protein-coupled receptor 3)
- mth (methuselah)
- mthl11 (methuselah-like 11)
- CG13995 (uncharacterized protein)
- Proc-R (Proctolin receptor)
- mthl7 (methuselah-like 7)
- Lkr (Leucokinin receptor)
- Dh44-R2 (Diuretic hormone 44 receptor 2)
- Lgr4 (Leucine-rich repeat-containing G protein-coupled receptor 4)
- mthl13 (methuselah-like 13)
- AstA-R2 (Allatostatin A receptor 2)
- AstC-R1 (Allatostatin C receptor 1)
- hec (hector)
- mthl15 (methuselah-like 15)
- mthl3 (methuselah-like 3)
- Dh44-R1 (Diuretic hormone 44 receptor 1)
- TkR99D (Tachykinin-like receptor at 99D)
- mthl8 (methuselah-like 8)
- mthl6 (methuselah-like 6)
- mthl4 (methuselah-like 4)
- mthl2 (methuselah-like 2)
- Dh31-R (Diuretic hormone 31 Receptor)
- CrzR (Corazonin receptor)
- Pdfr (Pigment-dispersing factor receptor)
- CCKLR-17D1 (Cholecystokinin-like receptor at 17D1)
- SPR (Sex peptide receptor)
- rk (rickets)
- CG13579 (uncharacterized protein)
- mthl12 (methuselah-like 12)
- sNPF-R (short neuropeptide F receptor)
- AstA-R1 (Allatostatin A receptor 1)
- ETHR (ETHR)
- CG13229 (uncharacterized protein)
- PK2-R1 (Pyrokinin 2 receptor 1)
- Lgr1 (Leucine-rich repeat-containing G protein-coupled receptor 1)
- mthl9 (methuselah-like 9)
- CG14877 (uncharacterized protein)
